Organism: Homo sapiens
Source: Harmonizome dataset Sanger Dependency Map Cancer Cell Line Proteomics
Set type: cell line
Association: gene-cell line associations by differential expression of genes across cell lines
Measurement: protein expression by mass spectrometry

Higher abundance (97):
ACSF3, AHNAK2, AKAP1, ALDH9A1, ANKRD27, AP3D1, AQR, ATF7IP, AZGP1, C1orf198, CDC20, CDK18, CEP131, CHMP1B, CHMP4C, CHMP7, CNOT10, CRABP2, CSTF3, CTBP2, CXADR, CXXC1, DBR1, DCAF7, DDX17,
DERA, DHX15, DNAAF10, ETFDH, FBLL1, FLAD1, FZD6, GLIPR2, GMEB2, GPI, HDGF, HEBP2, KATNA1, LHPP, LIG3, LOC101929615, LYPLA1, MAD2L1, MCRIP2, MED17, MFGE8, NACC1, NCOA7, NFIB, NFIX,
NKIRAS2, NUDT19, OCRL, PAK4, PARN, PCDHB4, PDS5A, PDXK, PLIN2, PMVK, POLR2D, POLR2H, POP1, POP4, PPP2R5D, PREPL, PRKDC, PRPF3, PRPSAP1, PSPC1, PTPRK, PUS7, RAB33B, RBM42, RHPN2,
RMDN1, RRN3, SH3PXD2B, SIN3A, SLC25A35, SNRPD1, SOD1, SUPT4H1, SUPT5H, SYT2, SYTL2, TATDN1, THBD, TMEM63A, TRIM2, TRPS1, UBR5, UXT, WSCD1, XPO4, ZNF296, ZNF671

Lower abundance (99):
LZIC, KPNA1, LCMT1, GOSR1, MYDGF, METTL14, NIPBL, HSP90B1, TMEM126B, RP2, MT-ATP8, GOSR2, KIF18B, RHOA, MAN2A1, DHCR24, SEC23A, TMEM33, LACTB, CD99, ATP2B1, ACOT7, ERP29, TMEM245, TXN2,
TMX1, XRN2, PCSK6, ETFA, TMED7, PANK4, CETN2, CTSZ, RAC1, MTX2, EFHD2, SLC20A2, TRAM1, AAK1, ECHDC1, GSTP1, ALG1, SPRYD7, SCAMP1, OXA1L, MYO7A, SLC1A4, PPIG, DLG3, CDCA5,
ACSF2, SNX33, DIMT1, CNOT8, SPCS2, LRRC59, GRSF1, SEC62, NECAP2, MOB2, KLC1, ZC3HAV1L, NAA40, CAMK2D, OPA1, HIF1AN, GNG12, ATRX, MALT1, TGFB2, SLC25A6, FSD1, CLPB, SIRT3, RHOG,
YIPF4, PPP2R5E, COMMD8, ALDH1L1, MRPL16, TRAPPC2L, RCOR1, RBBP6, PDIA4, RRP8, EYA3, PDIA6, OXLD1, ITGB4, SPCS3, PPP1R12BP1, MECP2, ATP2A2, GNAI2, STXBP3, FASTKD2, PIGK, AGPS, TOM1L1

Set: HCC1599
cell line derived from Breast Carcinoma Tumour (Cell Model Passports, SIDM00877)
Link: https://cellmodelpassports.sanger.ac.uk/passports/SIDM00877
